Phenotype: degeneration of organ of Corti supporting cells
Species: Mus musculus
Database: Mouse Genome Informatics, Mammalian Phenotype annotations of single-gene genotypes
Description: degeneration or loss of the highly differentiated epithelial cells with distinctive morphological features that surround all hair cells in the organ of Corti
Identifier: MP:0004465
Synonyms: degeneration of the supporting cells of the organ of Corti
Parent terms: is a abnormal organ of Corti supporting cell morphology

Genes whose perturbation gives this phenotype (12):
- Atp8b1 (ATPase, class I, type 8B, member 1): Atp8b1<tm1Nbf>/Atp8b1<tm1Nbf> PMID:19478059
- Clrn1 (clarin 1): Clrn1<tm1.1Kuna>/Clrn1<tm1.1Kuna> PMID:19414487
- Ercc6 (excision repair cross-complementing rodent repair deficiency, complementation group 6): Ercc6<tm1Gvh>/Ercc6<tm1Gvh> PMID:25762674
- Fbxo2 (F-box protein 2): Fbxo2<tm1Hlp>/Fbxo2<tm1Hlp> PMID:17494702
- Gata3 (GATA binding protein 3): Gata3<tm1Gsv>/Gata3<+> PMID:15207274
- Gfi1 (growth factor independent 1 transcription repressor): Gfi1<tm1Sho>/Gfi1<tm1Sho> PMID:12441305
- Pou4f3 (POU domain, class 4, transcription factor 3): Pou4f3<tm1Rsd>/Pou4f3<tm1Rsd> PMID:10452377
- Slc26a5 (solute carrier family 26, member 5): Slc26a5<tm1Jnz>/Slc26a5<tm1Jnz> PMID:15207913
- Slc4a7 (solute carrier family 4, sodium bicarbonate cotransporter, member 7): Slc4a7<tm1Krtz>/Slc4a7<tm1Krtz> PMID:16181686
- Thrb (thyroid hormone receptor beta): Thrb<tm4Few>/Thrb<tm4Few> PMID:12925699
- Tmtc4 (transmembrane and tetratricopeptide repeat containing 4): Tmtc4<tm1(KOMP)Vlcg>/Tmtc4<tm1(KOMP)Vlcg> PMID:30188326
- Tub (TUB bipartite transcription factor): Tub<tub>/Tub<tub> PMID:7479945
